Disease: factor VIII deficiency
Species: Caenorhabditis elegans
Database: Alliance of Genome Resources disease annotations
Description: A hemophilia that has material basis in Factor VIII deficiency, which results in the formation of fibrin deficient clots which makes coagulation much more prolonged.
Identifier: DOID:12134
Synonyms: classic hemophilia; classic hemophilia A; classic hemophilias; congenital factor 8 deficiency; congenital factor VIII deficiency; congenital factor VIII disorder
Parent terms: is a hemophilia; is a X-linked recessive disease; is a hemorrhagic disease; is a Inherited Blood Coagulation Disease; is a Coagulation Protein Disorders
Evidence codes: IEA electronic annotation

Associated genes (8):
- C29E4.14 (EF-hand domain-containing protein): implicated via orthology, IEA based on MCFD2 (Hsa)
- tag-290 (BPTI/Kunitz inhibitor domain-containing protein): implicated via orthology, IEA based on TFPI (Hsa)
- ile-1 (L-type lectin-like domain-containing protein): implicated via orthology, IEA based on LMAN1 (Hsa)
- T04F3.4 (EF-hand domain-containing protein): implicated via orthology, IEA based on MCFD2 (Hsa)
- Y55F3BR.2 (BPTI/Kunitz inhibitor domain-containing protein;EB domain-containing protein): implicated via orthology, IEA based on TFPI (Hsa)
- F55A11.1 (EF-hand domain-containing protein): implicated via orthology, IEA based on MCFD2 (Hsa)
- mthf-1 (putative methylenetetrahydrofolate reductase (NADPH)): implicated via orthology, IEA based on MTHFR (Hsa)
- mlt-11 (Papilin): implicated via orthology, IEA based on TFPI (Hsa)
